Organism: Homo sapiens
Source: miEAA, miRWalk GO mature

microRNAs (23):
hsa-let-7b-5p, hsa-miR-101-3p, hsa-miR-10a-5p, hsa-miR-1226-3p, hsa-miR-124-3p, hsa-miR-125b-5p, hsa-miR-1301-3p, hsa-miR-148a-3p, hsa-miR-149-5p, hsa-miR-155-5p, hsa-miR-16-5p, hsa-miR-203a-3p, hsa-miR-204-5p, hsa-miR-23b-3p, hsa-miR-24-3p, hsa-miR-30c-5p, hsa-miR-335-5p, hsa-miR-425-5p, hsa-miR-484, hsa-miR-542-3p, hsa-miR-708-5p, hsa-miR-92a-3p, hsa-miR-93-5p

microRNA set: GO0032133 chromosome passenger complex
